anodontia
Homo sapiens, Rat Genome Database disease ontology annotations

A tooth disease that is characterized by complete absence of permanent teeth.

Identifier: DOID:13714
Synonyms: complete absence of teeth; developmental absence of tooth; selective tooth agenesis with or without orofacial cleft; total anodontia of permanent and deciduous teeth
Parent terms: is a tooth agenesis
Child terms with annotated genes: hypomyelinating leukodystrophy 7 (6); Axenfeld-Rieger syndrome type 1 (2); solitary median maxillary central incisor (5); Schopf-Schulz-Passarge syndrome (1); GAPO syndrome (1); hypohidrotic ectodermal dysplasia (9); tooth and nail syndrome (1); SHORT STATURE, OLIGODONTIA, DYSMORPHIC FACIES, AND MOTOR DELAY (1); Dilated Cardiomyopathy with Woolly Hair, Keratoderma, and Tooth Agenesis (1); Anodontia of Permanent Dentition (1); Oligodontia-Colorectal Cancer Syndrome (2)
Evidence codes: EXP inferred from experiment; IAGP association of genotype and phenotype

Genes annotated directly (11):
- AXIN2 (axin 2): IAGP from ClinVar
- DKK1 (dickkopf Wnt signaling pathway inhibitor 1): IAGP PMID:22984994
- EDA (ectodysplasin A): IAGP from ClinVar PMID:28492532
- EDAR (ectodysplasin A receptor): IAGP from ClinVar PMID:28492532
- GLI3 (GLI family zinc finger 3): IAGP PMID:22984994
- IRX5 (iroquois homeobox 5): EXP from CTD PMID:22581230
- LTBP3 (latent transforming growth factor beta binding protein 3): EXP from CTD PMID:19344874
- MMP13 (matrix metallopeptidase 13): IAGP PMID:24351915
- MMP9 (matrix metallopeptidase 9): IAGP PMID:24351915
- MSX1 (msh homeobox 1): EXP from CTD; IAGP from ClinVar PMID:24914010; IAGP PMID:8696335
- PAX9 (paired box 9): IAGP from ClinVar; IAGP from ClinVar PMID:12605438; IAGP from ClinVar PMID:25741868; 1 more

Further genes annotated to more specific terms (26):
ANTXR1, CHEK2, CST6, DSP, EDARADD, ELMOD3, EP300, FOXA2, HMGN2, IFT172, IKBKG, KDF1, LEF1, NFKBIA, PITX2, PLXNA1, POLR3A, POLR3B, POLR3GL, SBDS, SHH, SIX3, TGFBR2, TRAF6, TYMP,
WNT10A
